Naxos disease
Homo sapiens, Alliance of Genome Resources disease annotations

A nonepidermolytic palmoplantar keratoderma that is characterized by palmoplantar keratoderma, woolly hair and arrhythmogenic right ventricular cardiomyopathy and that has material basis in homozygous mutation in the plakoglobin gene on chromosome 17q21.

Identifier: DOID:0080551
Synonyms: arrhythmogenic right ventricular cardiomyopathy with skin, hair, and nail abnormalities; keratosis palmoplantaris with arrhythmogenic cardiomyopathy; Mal de Naxos; NXD; palmoplantar keratoderma with arrhythmogenic right ventricular cardiomyopathy and woolly hair; woolly hair, palmoplantar keratoderma, and cardiac abnormalities
Parent terms: is a nonepidermolytic palmoplantar keratoderma; is a arrhythmogenic right ventricular cardiomyopathy; is a hair disease
Child terms with annotated genes: Carvajal syndrome (1)
Evidence codes: IAGP association of genotype and phenotype

Associated genes (1):
- JUP (junction plakoglobin): implicated, IAGP

Further genes annotated to more specific terms (1):
- DSP (desmoplakin)
